GO term: mRNA cap binding
Species: Arabidopsis thaliana
Database: Gene Ontology annotations
Description: Binding to a 7-methylguanosine (m7G) group or derivative located at the 5' end of an mRNA molecule.
Identifier: GO:0098808
Parent terms: is a RNA cap binding; is a mRNA binding
Aspect: molecular function
Evidence codes: IEA electronic annotation

Genes annotated directly (2):
- AT4G20980 (Eukaryotic translation initiation factor 3 subunit 7 (eIF-3)): enables, IEA
- AT5G44320 (Eukaryotic translation initiation factor 3 subunit 7 (eIF-3)): enables, IEA
